microRNA set: GO0046855 inositol phosphate dephosphorylation
Species: Rattus norvegicus
Database: miEAA, miRWalk GO mature

microRNAs (3):
- rno-miR-132-3p
- rno-miR-494-3p
- rno-miR-21-5p
